Phenotype: resistance to chemicals: decreased (borrelidin)
Species: Saccharomyces cerevisiae S288C
Database: Saccharomyces Genome Database phenotype annotations
Parent terms: is a resistance to chemicals: decreased

Genes whose perturbation gives this phenotype (17):
- ARC18 (Arc18p): null, heterozygous diploid, systematic mutation set PMID:24360837
- BRE5 (Bre5p): null, homozygous diploid, systematic mutation set PMID:24360837
- CSE4 (centromeric DNA-binding histone H3-like protein CSE4): null, heterozygous diploid, systematic mutation set PMID:24360837
- HEM4 (uroporphyrinogen-III synthase HEM4): null, heterozygous diploid, systematic mutation set PMID:24360837
- HOM3 (aspartate kinase): unspecified, classical genetics PMID:785224
- OCA4 (Oca4p): null, homozygous diploid, systematic mutation set PMID:24360837
- SEC31 (Sec31p): null, heterozygous diploid, systematic mutation set PMID:24360837
- SIW14 (putative tyrosine protein phosphatase SIW14): null, homozygous diploid, systematic mutation set PMID:24360837
- TAF14 (TATA-binding protein-associated factor TAF14): null, heterozygous diploid, systematic mutation set PMID:24360837
- TAF6 (TATA-binding protein-associated factor TAF6): null, heterozygous diploid, systematic mutation set PMID:24360837
- THR4 (threonine synthase THR4): null, homozygous diploid, systematic mutation set PMID:24360837
- THS1 (threonine--tRNA ligase THS1): null, heterozygous diploid, systematic mutation set PMID:24360837
- UBP3 (mRNA-binding ubiquitin-specific protease UBP3): null, homozygous diploid, systematic mutation set PMID:24360837
- VPH1 (H(+)-transporting V0 sector ATPase subunit a): null, homozygous diploid, systematic mutation set PMID:24360837
- YCL007C: null, heterozygous diploid, systematic mutation set PMID:24360837
- YDR509W: null, heterozygous diploid, systematic mutation set PMID:24360837
- YGL176C (uncharacterized protein): null, heterozygous diploid, systematic mutation set PMID:24360837
